Organism: Caenorhabditis elegans
Source: WormEnrichr library Coexpression Predicted GO Molecular Function 2018
Set type: genes predicted for the term from their co-expression with genes already linked to it

Genes (62):
- alg-2 (Protein argonaute-1)
- apc-11 (Anaphase-promoting complex subunit 11)
- arf-1 (ADP-ribosylation factor 1-like 2)
- asd-1 (RRM domain-containing protein)
- cdc-25.2 (M-phase inducer phosphatase;M-phase inducer phosphatase cdc-25.2)
- cdk-4 (Cyclin-dependent kinase 4 homolog)
- cdl-1 (Histone RNA hairpin-binding protein)
- cdt-1 (CDT1 Geminin-binding domain-containing protein)
- cec-4 (Chromo domain-containing protein cec-4)
- ceh-39 (Homeobox protein ceh-39)
- cfz-2 (Frizzled-2)
- cht-1 (putative endochitinase)
- cks-1 (Cyclin-dependent kinases regulatory subunit)
- cyb-1 (G2/mitotic-specific cyclin-B1)
- dpff-1 (Zinc finger protein dpff-1)
- dpy-30 (Dosage compensation protein dpy-30)
- elof-1 (Transcription elongation factor 1 homolog)
- epg-6 (Ectopic P granules protein 6)
- eya-1 (Protein phosphatase eya-1)
- flh-3 (FLYWCH transcription factor 3)
- fox-1 (Sex determination protein fox-1)
- gut-2 (U6 snRNA-associated Sm-like protein LSm2)
- ham-1 (Stork-head box protein ham-1)
- ham-3 (SWI/SNF chromatin-remodeling accessory subunit 1)
- hda-3 (Histone deacetylase)
- his-72 (Histone H3.3 type 2)
- hlh-14 (Helix-loop-helix protein 14)
- hlh-2 (Helix-loop-helix protein hlh-2)
- hmg-1.2 (High mobility group protein 1.2)
- hrpa-1 (Heterogeneous nuclear ribonucleoprotein A1)
- hst-2 (Heparan sulfate 2-O-sulfotransferase hst-2)
- htz-1 (Histone H2A.V)
- inx-2 (Innexin-2)
- inx-3 (Innexin-3)
- let-418 (Protein let-418)
- lin-53 (putative histone-binding protein lin-53)
- lsy-2 (Zinc finger protein lsy-2)
- lsy-22 (STI1 domain-containing protein)
- mdt-18 (Mediator of RNA polymerase II transcription subunit 18)
- mdt-9 (Guanine nucleotide exchange factor MSS4)
- nono-1 (NOPS domain-containing protein;RRM domain-containing protein)
- nrde-3 (Nuclear RNAi defective-3 protein)
- pbrm-1 (Bromo domain-containing protein;HMG box domain-containing protein)
- pcn-1 (Proliferating cell nuclear antigen)
- R04A9.7 (Non-specific serine/threonine protein kinase)
- rnp-3 (RRM domain-containing protein)
- rpb-6 (putative DNA-directed RNA polymerases I, II, and III subunit RPABC2)
- rsp-2 (putative splicing factor, arginine/serine-rich 2)
- rsp-4 (putative splicing factor, arginine/serine-rich 4)
- rsp-6 (putative splicing factor, arginine/serine-rich 6)
- rsp-8 (RNA-binding protein;RRM domain-containing protein)
- sex-1 (Steroid hormone receptor family member cnr14)
- sms-2 (Phosphatidylcholine:ceramide cholinephosphotransferase 2)
- snrp-3 (U1 small nuclear ribonucleoprotein C)
- swan-1 (WD_REPEATS_REGION domain-containing protein)
- sys-1 (Beta-catenin homolog sys-1)
- tba-1 (Tubulin alpha chain)
- ubc-16 (Ubiquitin-conjugating enzyme E2 W)
- ubc-3 (UBC core domain-containing protein;UBIQUITIN_CONJUGAT_2 domain-containing protein)
- unc-37 (Transcription factor unc-37)
- zen-4 (Kinesin-like protein)
- ztf-11 (Zinc finger protein ztf-11)

Set: protein heterodimerization activity (GO:0046982)
